Organism: Homo sapiens
Source: MSigDB 2026.2.Hs, KEGG MEDICUS pathways

Members (6):
CREB1, DNMT3A, PTGER2, PTGER4, PTGS2, TGFB1

Set: KEGG_MEDICUS_REFERENCE_PTGS2_PGE2_TGFB1_PATHWAY
Pathway Definition from KEGG: PTGS2 -> PGE2 -> EP2,EP4 -> CREB1+DNMT3A => TGFB1. PTGS2-PGE2-TGFB1 pathway. Pathway ID: N01773. Pathway type: Reference. Pathway class: nt06535 Efferocytosis.
Exact source: N01773
